growth factor activity
Sus scrofa, Gene Ontology annotations

The function that stimulates a cell to grow or proliferate. Most growth factors have other actions besides the induction of cell growth or proliferation.

Identifier: GO:0008083
Parent terms: is a receptor ligand activity
Aspect: molecular function
Evidence codes: IBA biological aspect of ancestor; IEA electronic annotation; ISS sequence or structural similarity

Genes annotated directly (6):
- FGF1 (fibroblast growth factor 1): enables, IEA; IBA; ISS
- IL12A (interleukin 12A): contributes to, IEA | enables, IEA
- IL12B (interleukin 12B): contributes to, IEA
- PTN (pleiotrophin): enables, IEA; ISS; IBA
- TGFA (transforming growth factor alpha): enables, IBA; IEA; ISS
- VEGFA (vascular endothelial growth factor A): enables, IEA; IBA; ISS

Genes annotated directly: enables, IEA (61):
- BMP8A (bone morphogenetic protein 8a)
- CSF1 (colony stimulating factor 1)
- IL5 (interleukin 5)
- BMP4 (bone morphogenetic protein 4)
- GDF11 (growth differentiation factor 11)
- PDGFB (platelet derived growth factor subunit B)
- BMP15 (bone morphogenetic protein 15)
- FGF13 (fibroblast growth factor 13)
- FGF14 (fibroblast growth factor 14)
- EPGN (epithelial mitogen)
- BMP3 (bone morphogenetic protein 3)
- GDF3 (growth differentiation factor 3)
- LOC100620374 (bone morphogenetic protein 8A)
- FGF8 (fibroblast growth factor 8)
- BMP2 (bone morphogenetic protein 2)
- CSF2 (colony stimulating factor 2)
- MSTN (myostatin)
- BMP5 (bone morphogenetic protein 5)
- GMFG (glia maturation factor gamma)
- IL2 (interleukin 2)
- INHA (inhibin subunit alpha)
- AGT (angiotensinogen)
- INHBB (inhibin subunit beta B)
- GDF6 (growth differentiation factor 6)
- GDF7 (growth differentiation factor 7)
- INHBE (inhibin subunit beta E)
- IL4 (interleukin 4)
- GDF2 (growth differentiation factor 2)
- TGFB3 (transforming growth factor beta 3)
- LEFTY2 (left-right determination factor 2)
- AMH (anti-Mullerian hormone)
- TGFB1 (transforming growth factor beta 1)
- BMP6 (bone morphogenetic protein 6)
- GDF5 (growth differentiation factor 5)
- PDGFA (platelet derived growth factor subunit A)
- FGF21 (fibroblast growth factor 21)
- JAG2 (jagged canonical Notch ligand 2)
- ANGPTL3 (angiopoietin like 3)
- OSM (oncostatin M)
- BMP10 (bone morphogenetic protein 10)
- RABEP2 (rabaptin, RAB GTPase binding effector protein 2)
- TGFB2 (transforming growth factor beta 2)
- INHBC (inhibin subunit beta C)
- NODAL (nodal growth differentiation factor)
- IL6 (interleukin 6)
- PDGFC (platelet derived growth factor C)
- BMP7 (bone morphogenetic protein 7)
- LOC100524517
- PDGFD (platelet derived growth factor D)
- GMFB (glia maturation factor beta)
- GKN1 (gastrokine 1)
- FGF12 (fibroblast growth factor 12)
- FGF11 (fibroblast growth factor 11)
- GDF15 (growth differentiation factor 15)
- IL7 (interleukin 7)
- GDF10 (growth differentiation factor 10)
- I3LUB6
- RABEP1 (rabaptin, RAB GTPase binding effector protein 1)
- IGF1 (insulin like growth factor 1)
- GDF9 (growth differentiation factor 9)
- INHBA (inhibin subunit beta A)

Genes annotated directly: enables, IBA; IEA (8):
CLEC11A, CNTF, EGF, HBEGF, IL11, LIF, NENF, OSGIN1

Genes annotated directly: enables, IBA (10):
GH1, EREG, OSGIN2, LOC100520832, CSF3, AMBN, BDNF, NTF3, NGF, LOC100624628

Genes annotated directly: enables, IEA; IBA (26):
VEGFD, FGF22, PGF, FGF7, FGF3, FGF20, GDNF, FGF23, FGF17, NRTN, MDK, ARTN, FGF6, FGF18, VEGFB, FGF2, FGF4, FGF16, FGF5, FGF19, FGF10, VEGFC, FGF9, PSPN, IGF2,
NTF4
